# Nlpc, Brain

Organism: Mus musculus
Source: singleCellBase
Tissue: Brain

Markers, PMID 29335606 (5):
Ascl1, Lockd, Mxd3, Neurog2, Rfc4

Papers: Conserved properties of dentate gyrus neurogenesis across postnatal development revealed by single-cell RNA sequencing
